Thyrotropin-releasing hormone (TRH)
Therapeutic Target Database, clinical trial target

Gene: TRH
Synonyms: Prothyroliberin; Pro-thyrotropin-releasing hormone; Pro-TRH
Function: As a component of the hypothalamic-pituitary-thyroid axis, it controls the secretion of thyroid-stimulating hormone (TSH) and is involved in thyroid hormone synthesis regulation. It also operates as modulator of hair growth. It promotes hair-shaft elongation, prolongs the hair cycle growth phase (anagen) and antagonizes its termination (catagen) by TGFB2. It stimulates proliferation and inhibits apoptosis of hair matrix keratinocytes.

Drugs by highest clinical status
Phase 3: KPS-0373 (modulator)
Discontinued in Phase 2: RX-77368 (modulator)
